Organism: Homo sapiens
Source: Harmonizome dataset TISSUES Text-mining Tissue Protein Expression Evidence Scores
Set type: tissue
Association: protein-tissue associations from automated text-mining of biomedical literature
Measurement: association by text-mining

Genes (152):
AQP2 TSC22D2 TSC22D4 DNAH8 SCNN1A NPPA PKD2 AVP PKHD1 STXBP2 ATP11A EDN1 RCCD1 NAPA NEDD4L AKR1B1 TSC22D1 SLC14A2 SLC9A5 AQP3 OSTF1 NSF SGK1 PKD1 TSC22D3
MLLT3 STX7 NPHP3 AQP4 RNF2 PURB GRK4 BMP7 CLCA4 NUP88 KIF3B CLCA2 GRIN3B PIGN MPDZ VSNL1 SCNN1G SLC4A11 NPTXR ATF2 MAPK9 ATP1B1 LDLRAD4 SLC12A1 NFAT5
GPC4 CLCA1 NEK8 AVPR2 MYO1E USP2 MYO1C IFT88 FCGRT PLS3 NPHP1 CALM2 CALM3 CALM1 INVS ABCC5 GPC3 SLCO2A1 SLC4A1 ATP12A ATP4A CNTN1 RHBG SHB SORD
SNAP25 COA8 CA2 PTGS1 KCNJ4 KCNA6 GNA15 GNA11 NDRG2 PRSS8 ADRA2B STX1A MC5R NDUFB9 VAMP3 RNPEP CYS1 IMPA1 NFATC3 WNK4 KNG1 MET GPC1 VAPA PDE5A
FXYD5 WNK1 EDNRA VAMP2 STX4 MC3R AKR1A1 HSD11B2 CFLAR TALDO1 GUCY2C CIB1 NPR1 FKBP5 SLC3A2 NR3C1 SLC16A7 NEDD4 CASR AKAP13 ATP6AP2 ADCY6 MC2R CTSH TBK1
MYL12A ANXA4 MYH9 ADRA2A ARHGEF12 RACK1 BTC PEBP1 NR3C2 AXIN2 BMPR1A MAP2K1 EGR1 PTGS2 TRPC3 ILK PPARG TRPC6 AREG PSMC6 LGALS4 CXCR2 GRB2 P2RY2 EDNRB
NLE1 ABCG1

Set: collecting duct cell line
